Phenotype: decreased transitional stage T2 B cell number
Species: Mus musculus
Database: Mouse Genome Informatics, Mammalian Phenotype annotations of single-gene genotypes
Description: reduced number of a type of transitional stage B cell that has the phenotype surface IgM-positive, surface IgD-postive, CD21-positive, CD23-positive, CD62L-negative, and is located in the splenic B follicles
Identifier: MP:0009926
Synonyms: decreased T2 stage B cell number; decreased transitional two stage B lymphocyte number; decreased transitional two stage B-cell number; decreased transitional two stage B-lymphocyte number; reduced T2 stage B cell number; reduced transitional two stage B lymphocyte number
Parent terms: is a decreased transitional stage B cell number; is a abnormal transitional stage T2 B cell morphology

Genes whose perturbation gives this phenotype (18):
- Akap13 (A kinase anchor protein 13): Akap13<tm1Segj>/Akap13<+> PMID:19211510
- Arid3a (AT-rich interaction domain 3A): Arid3a<tm1Pwt>/Arid3a<tm1Pwt> PMID:21199920
- Arpc1b (actin related protein 2/3 complex, subunit 1B): Arpc1b<tm1a(EUCOMM)Wtsi>/Arpc1b<tm1a(EUCOMM)Wtsi>
- Atp11c (ATPase, class VI, type 11C): Atp11c<m1Btlr>/Y PMID:21423172
- Bcl3 (B cell leukemia/lymphoma 3): Bcl3<tm1Sbn>/Bcl3<tm1Sbn> PMID:24244019
- Cd22 (CD22 antigen): Cd22<tm1.1(CD22)Lnit>/Cd22<tm1.1(CD22)Lnit> PMID:22965838
- Cog6 (component of oligomeric golgi complex 6): Cog6<tm1a(EUCOMM)Wtsi>/Cog6<tm1a(EUCOMM)Wtsi>
- Gmds (GDP-mannose 4, 6-dehydratase): Gmds<tm1a(KOMP)Wtsi>/Gmds<tm1a(KOMP)Wtsi>
- Hax1 (HCLS1 associated X-1): Hax1<tm1.1Gach>/Hax1<tm1.1Gach> PMID:20865787
- Igh (immunoglobulin heavy chain complex): Igh<tm1.1Twin>/Igh<tm1.1Twin> PMID:21623346
- Igh-J (immunoglobulin heavy chain, joining region): Igh-J<tm1.1Lave>/Igh-J<+> PMID:20018688; Igh-J<tm1.1Lave>/Igh-J<tm1.1Lave> PMID:20018688
- Kdelr1 (KDEL (Lys-Asp-Glu-Leu) endoplasmic reticulum protein retention receptor 1): Kdelr1<m1Btlr>/Kdelr1<m1Btlr> PMID:26438836
- Map3k14 (mitogen-activated protein kinase kinase kinase 14): Map3k14<tm1.2Gne>/Map3k14<tm1.2Gne> PMID:26116508
- Nfkb2 (nuclear factor of kappa light polypeptide gene enhancer in B cells 2, p49/p100): Nfkb2<xdr>/Nfkb2<xdr> PMID:12391023
- Nfkbia (nuclear factor of kappa light polypeptide gene enhancer in B cells inhibitor, alpha): Nfkbia<tm1.1Smiy>/Nfkbia<tm1.1Smiy> PMID:21333553; Nfkbia<tm1.1Smiy>/Nfkbia<+> PMID:21333553
- Son (Son DNA binding protein): Son<em1.1Bcgen>/Son<+> PMID:38290089
- Sppl2a (signal peptide peptidase like 2A): Sppl2a<tm1Dgen>/Sppl2a<tm1Dgen> PMID:23267013; Sppl2a<chompB>/Sppl2a<chompB> PMID:23267013; Sppl2a<tm1Basc>/Sppl2a<tm1Basc> PMID:23267015; 1 more
- Syk (spleen tyrosine kinase): Syk<tm2.1(ZAP70)Fkfr>/Syk<tm2.1(ZAP70)Fkfr> PMID:22728826
